Relations of Homo sapiens VGLL1 in curated interaction databases, through Pathway Commons

VGLL1 interacts with AIRIM (IntAct/BioGRID) [PMID 32296183]; CDKN2D (IntAct/BioGRID) [PMID 32296183]; HNRNPF (IntAct/BioGRID) [PMID 32296183]; LONRF1 (IntAct/BioGRID) [PMID 32296183]; MEIS2 (IntAct/BioGRID) [PMID 32296183]; PFDN5 (IntAct/BioGRID) [PMID 32296183]; RIPPLY1 (IntAct/BioGRID) [PMID 32296183]; TEAD1 (BioGRID/HPRD) [PMID 10518497]; TEAD2 (IntAct/BioGRID) [PMID 10518497, 32296183]; TEAD3 (IntAct/BioGRID/HPRD) [PMID 10518497, 20211142, 32296183]; TEAD4 (IntAct/BioGRID/HPRD) [PMID 10518497, 32296183]; TEKT4 (IntAct/BioGRID) [PMID 32296183]; TLE5 (IntAct/BioGRID) [PMID 32296183]; TRIM23 (IntAct/BioGRID) [PMID 32296183]; TSSK3 (IntAct/BioGRID) [PMID 32296183].